Organism: Homo sapiens
Source: Enrichr library DSigDB
Set type: genes related to a drug: targets, kinase assay hits, perturbation signatures and literature links
Resource: http://tanlab.ucdenver.edu/DSigDB/DSigDBv1.0/

Genes (17):
- AR (androgen receptor)
- CHRM4 (cholinergic receptor muscarinic 4)
- TNF (tumor necrosis factor)
- CASP3 (caspase 3)
- CHRM2 (cholinergic receptor muscarinic 2)
- TDP1 (tyrosyl-DNA phosphodiesterase 1)
- PTGS2 (prostaglandin-endoperoxide synthase 2)
- FN1 (fibronectin 1)
- MMP2 (matrix metallopeptidase 2)
- BAX (BCL2 associated X, apoptosis regulator)
- CHRM3 (cholinergic receptor muscarinic 3)
- GLRA1 (glycine receptor alpha 1)
- CASP9 (caspase 9)
- CTSD (cathepsin D)
- CHRM1 (cholinergic receptor muscarinic 1)
- BCL2 (BCL2 apoptosis regulator)
- LOX (lysyl oxidase)

Set: Brucinum CTD 00003015
